Organism: Homo sapiens
Source: Alliance of Genome Resources disease annotations
Evidence codes: IAGP association of genotype and phenotype

Associated genes (1):
- HIKESHI (heat shock protein nuclear import factor hikeshi): implicated, IAGP

Disease: hypomyelinating leukodystrophy 13
A hypomyelinating leukodystrophy characterized by autosomal recessive inheritance of infantile onset of delayed psychomotor development, axial hypotonia, and spasticity associated with delayed myelination and periventricular white matter abnormalities that has material basis in homozygous mutation in the C11ORF73 gene on chromosome 11q14.
Identifier: DOID:0060795
Synonyms: HIKESHI-RELATED CONDITION; HLD13
Parent terms: is a autosomal recessive disease; is a hypomyelinating leukodystrophy
